Organism: Homo sapiens
Source: Harmonizome dataset NURSA Protein Complexes
Set type: protein complex
Association: protein-protein complex associations by identification of protein in complex recovered using IP-MS
Measurement: protein complex by immuno-precipitation followed by mass spectrometry

Genes (55):
- ABRAXAS2 (abraxas 2, BRISC complex subunit)
- ACTG1 (actin gamma 1)
- ACTG2 (actin gamma 2, smooth muscle)
- ACTL6A (actin like 6A)
- ARHGEF2 (Rho/Rac guanine nucleotide exchange factor 2)
- C4B (complement C4B (Chido/Rodgers blood group))
- CCT2 (chaperonin containing TCP1 subunit 2)
- COX4I1 (cytochrome c oxidase subunit 4I1)
- DCD (dermcidin)
- DDX17 (DEAD-box helicase 17)
- DDX39A (DExD-box helicase 39A)
- DDX5 (DEAD-box helicase 5)
- DLAT (dihydrolipoamide S-acetyltransferase)
- DRC2 (dynein regulatory complex subunit 2)
- DSG1 (desmoglein 1)
- EIF4A2 (eukaryotic translation initiation factor 4A2)
- FHL3 (four and a half LIM domains 3)
- FLNA (filamin A)
- HNRNPK (heterogeneous nuclear ribonucleoprotein K)
- HRNR (hornerin)
- HSP90AB1 (heat shock protein 90 alpha family class B member 1)
- HSPA1B (heat shock protein family A (Hsp70) member 1B)
- HSPA2 (heat shock protein family A (Hsp70) member 2)
- HSPA5 (heat shock protein family A (Hsp70) member 5)
- HSPA6 (heat shock protein family A (Hsp70) member 6)
- HSPA8 (heat shock protein family A (Hsp70) member 8)
- HSPB1 (heat shock protein family B (small) member 1)
- JUP (junction plakoglobin)
- KHDRBS1 (KH RNA binding domain containing, signal transduction associated 1)
- LMNA (lamin A/C)
- MATR3 (matrin 3)
- MTMR2 (myotubularin related protein 2)
- NUMA1 (nuclear mitotic apparatus protein 1)
- PCBP3 (poly(rC) binding protein 3)
- POLDIP3 (DNA polymerase delta interacting protein 3)
- POLR2E (RNA polymerase II, I and III subunit E)
- RBBP7 (RB binding protein 7, chromatin remodeling factor)
- RFC2 (replication factor C subunit 2)
- RPL11 (ribosomal protein L11)
- RPL7A (ribosomal protein L7a)
- RPRD2 (regulation of nuclear pre-mRNA domain containing 2)
- RUVBL2 (RuvB like AAA ATPase 2)
- TARDBP (TAR DNA binding protein)
- TOP2A (DNA topoisomerase II alpha)
- TOP2B (DNA topoisomerase II beta)
- TRIM39 (tripartite motif containing 39)
- TRIP13 (thyroid hormone receptor interactor 13)
- TUBA3E (tubulin alpha 3e)
- TUBB (tubulin beta class I)
- TUBB2A (tubulin beta 2A class IIa)
- TUBB4B (tubulin beta 4B class IVb)
- TUBB6 (tubulin beta 6 class V)
- UBAP2L (ubiquitin associated protein 2 like)
- VIM (vimentin)
- XRCC6 (X-ray repair cross complementing 6)

Set: BL5324 (DUSP10)
